Citrulline
Homo sapiens, Harmonizome dataset HMDB Metabolites of Enzymes

Link: http://www.hmdb.ca/metabolites/HMDB00904
Set type: metabolite
Association: protein-metabolite associations by manual literature curation
Measurement: association by literature curation

Genes (12):
ASS1 DDAH1 DDAH2 NOS1 NOS2 NOS3 OTC PADI1 PADI2 PADI3 PADI4 PADI6
